Organism: Caenorhabditis elegans
Source: WormBase anatomy annotations

Genes expressed here (1):
- cyp-33E2 (CYtochrome P450 family): WBPaper00038127

Genes expressed here: enriched, WBPaper00061340 (300):
Y73F4A.2, F14B4.1, nhr-206, eya-1, F56D2.2, gpa-4, hsp-3, ceh-2, spp-22, spi-1, ptr-19, sec-16A.1, vacl-14, F56D2.3, C18B10.6, sph-1, magu-2, rfip-2, Y34B4A.4, nfki-1, F11E6.8, Y65A5A.1, sptl-2, T03F7.7, nhr-203,
dhc-1, nhr-201, nhr-168, T24F1.7, ncam-1, tag-272, fbxb-91, Y51H7C.10, T27F6.6, F26F12.4, tram-1, F16F9.1, phg-1, cars-1, nspb-11, miga-1, gpn-1, rabr-1, Y67D8C.9, sulp-3, itm-2, agr-1, lam-3, src-2, nmgp-1,
mig-13, inx-10, peb-1, vpat-1, Y66D12A.24, srlf-27, hgap-2, kal-1, eyg-1, gly-5, F41C3.8, F55A11.1, sec-62, K06A4.7, ttr-54, K11G12.6, nhr-129, sec-61.B, T22C1.11, F53B3.3, F53A10.2, trap-3, dhs-25, K02E10.6, nhr-194,
crp-1, K10D3.4, ZK899.2, ugt-57, K01C8.2, dhs-16, gadr-3, dao-6, prmn-1, smp-1, igcm-1, dnj-27, chts-1, Y9D1A.2, let-522, crld-1, pitr-6, C34B2.11, K10H10.12, tig-2, sec-61.A, D2005.6, dve-1, ZK836.3, ergi-1,
nhr-131, nrfl-1, pax-1, str-173, spin-2, F09B12.7, srlf-35, lrpc-1, inx-3, decr-1.2, F59D12.2, F49E10.2, trap-1, F08C6.5, C53C11.2, Y46G5A.7, M153.5, H14N18.4, F56C9.8, bath-10, F26E4.7, ncr-1, Y45F10D.2, aaim-1, ZK131.11,
dnj-24, nhr-182, M04D5.3, C05G5.5, F28B4.4, tbc-3, C53C11.5, gst-3, R07B1.9, T12G3.4, ceh-53, txt-12, enpl-1, F52E4.5, T09B4.4, W01C9.1, K04G2.12, C53B7.3, gsr-1, C23H3.9, frm-2, sma-5, rhgf-3, Y46G5A.8, eps-8,
lgc-27, ZK265.7, T16G12.8, sec-61.G, F43C11.10, apr-1, M110.10, R09D1.12, F59B10.3, T12E12.6, egl-18, ZK262.2, cest-35.1, K03A11.6, fbxc-38, aat-1, srdf-2.2, pqn-73, T28C6.3, T22A3.6, ckb-2, let-413, tsp-16, nspg-1, cdh-5,
lgx-1, ntl-2.2, pha-4, nhr-44, nas-33, sssh-1, trap-4, T21G5.1, gldi-7, W01C8.5, B0303.7, scd-1, ttx-1, zmp-2, C14B1.2, ztf-16, ckb-4, Y43E12A.2, ZK863.8, lron-1, F01F1.15, F07H5.13, C05A9.2, M04C9.3, M01H9.2,
kpc-1, fkh-6, Y47G6A.32, Y57G11B.2, rsf-1, ret-1, dsl-7, kin-33, rfk-1, fbxc-25, ceh-34, F57B1.6, pdi-1, smoc-1, F22F4.9, slc-30A5, pes-4, K11H12.5, ham-2, T02E9.5, ajm-1, Y37E11AM.3, F13A2.1, hum-2, F47G9.4,
pdi-6, nhr-130, cest-17, F56A8.9, zig-4, Y17G9A.4, par-3, C45B11.6, nhr-66, nas-6, F52F10.2, igcm-3, W05B2.2, ddr-2, R09E10.5, Y49A3A.4, C30G12.1, fre-1, F09E10.6, ina-1, nsph-1.2, Y59C2A.2, inx-6, hyl-1, plpr-1,
ZK742.4, R01E6.2, Y70C5C.1, Y61A9LA.7, C04A2.15, F35H10.10, D1022.4, srh-141, trhr-1, lhfp-4, C47D12.4, spig-16, F28F5.6, acd-5, nhr-186, B0302.5, C54E4.4, sup-37, hsp-17, F30H5.3, tsn-1, ctg-2, nspg-5, C14B9.2, M03D4.4,
npr-41, kin-36, ceh-45, F17A9.4, gfi-2, F26F2.8, mam-1, vav-1, nhr-173, igcm-4, T14G8.3, lgc-11, C06B8.7, elo-6, C10B5.3, ZC443.4, F33G12.6, cnp-2, cdh-8, F07C3.9, nhr-35, R05H5.7, tns-1, R05D7.7, F43G6.16

Structure: mc1V
Pharyngeal marginal cell
Identifier: WBbt:0004299
Parent terms: is a mc1
